# PD133265

Organism: Homo sapiens
Source: Probes & Drugs

Targets (7):
- HTR1D (5-hydroxytryptamine receptor 1D): cellular pActivity 5.67
- HTR1E (5-hydroxytryptamine receptor 1E): cellular pActivity 5.87
- HTR2A (5-hydroxytryptamine receptor 2A): cellular pActivity 6.73
- HTR2B (5-hydroxytryptamine receptor 2B): cellular pActivity 7.0
- HTR2C (5-hydroxytryptamine receptor 2C): cellular pActivity 6.1
- HTR6 (5-hydroxytryptamine receptor 6): cellular pActivity 6.61
- HTR7 (5-hydroxytryptamine receptor 7): biochemical pActivity 7.52; cellular pActivity 7.14
